Organism: Homo sapiens
Source: ChEA3 tissue library, skin
Content: genes co-expressed with the factor in samples of this tissue

Co-expressed genes (300):
NOP10, TMEM258, BRK1, ATP5MF, SLC50A1, NDUFA7, COX7A2L, TOMM6, TRIAP1, HIGD2A, POLR2I, ATP5ME, TMA7, LSM2, COX14, COA3, GNG5, ATP5MC1, NBDY, RBX1, LYLDT1, OST4, TIMM8B, SEC61G, MIEN1,
SMIM22, RPP21, ROMO1, ATOX1, MYBPHL, SLC25A26, SUGCT, SCNM1, LAMTOR2, POLR2F, POLE4, COX17, C19orf53, SNU13, HINT1, ATP5MJ, SMIM26, LAMTOR5, PRR13, NDUFC1, TOMM5, WDR83OS, DYNLRB1, ZP3, KRTCAP2,
ATP6V1F, UQCC2, TMEM208, SF3B5, CFAP68, SDHAF4, DDT, TOMM22, UXT, RANGRF, MRPS21, ANAPC15, MANBAL, MRPS33, DEDD, ATP5MG, KRT10-AS1, TMEM256, SNRNP25, AC027612.6, DGUOK, NDUFA2, SSR4, ORMDL2, AC004057.1,
SNRPF, NEDD8, BOLA3, BOLA2B, PTRHD1, MRPL22, TRAPPC2L, TIMM8A, MTLN, CHCHD1, UQCR10, RPS19, DAD1, EXOSC1, DPY30, LSM10, MEA1, PSENEN, UQCR11, TIMM10, NDUFB10, UBL5, RNF5, RNF181, COX6A1,
POLR2J, NDUFA3, NDUFB4, CHCHD5, RPL36AL, UQCC5, USE1, COX16, CDC26, MRPL36, SPACA9, NDUFB2, MRPL27, POLR2G, PNPLA4, NUTF2, COMMD1, NDUFC2-KCTD14, RTL8A, RPL41, TMEM14B, NDUFA12, NDUFB9, VCF2, CCDC167,
DYNLT1, CIAO2B, LSM7, MRPL52, SNRPD2, PAM16, NDUFA13, CHMP4A, RPS13, ERG28, SEC61B, TMEM179B, BLOC1S1, LSM5, TIMM17B, STYXL1, BSCL2, AC004967.7, SERF1B, UQCRQ, RPA3, MRPL53, ATP5PO, ANKRD13C-DT, ELP5,
TMEM253, FMC1, MYL6B, PSMB5, DMAC1, AC024592.12, ATP5MC2, SPCS1, FAM24B, PRSS16, CTD-2192J16.15, ATRAID, ELOB, TRMT112, PRSS3, TMEM265, RP11-208G20.2, RPP25L, COA4, ZFAND2A, C11orf98, POLR3K, MRPS11, NDUFA6, RABEPK,
NSMCE1, RPS28P7, VAMP8, PIGP, EIF3K, SIRPB2, MRPS17, MORN4, ZSWIM7, B9D1, ABRACL, MRPL17, SNRPG, SELENOW, NTPCR, DPM2, COX6B1, MRPS24, ECE2, PHPT1, COMMD9, ANAPC16, EIF6, NR2C2AP, MRPL48,
ATP5MK, BANF1, PDZD11, SLIRP, NHP2, SEM1, SH3BGRL3, PSMG3, CDA, MRPS18A, TPI1, EEF1AKMT1, LRRC28, TMEM141, POLR1C, DYNLL1, POLR1H, NDUFAF2, SERF2, ATP5PF, LAMTOR1, RNASEK, XTBD1, EMG1, PNKD,
NDUFB3, NOP16, ZNF576, SELENOK, MRPL33, COX7A2, FHIT, EMC6, SDHAF2, LAGE3, POP5, IAH1, LSM3, SLC25A19, KGD4, BACC1, LETM2, MRPL11, PRDX2, COX8A, RPLP0P6, CH507-42P11.2, ZDHHC4, OTUB1, CCDC51,
TUSC2, ERI3, NDUFS8, NDUFS6, RP11-26H16.4, ATP6V0B, CPA2, NDUFA8, NAA38, KRABD1, PSMB3, PSME1, TMEM230, MED31, AGTRAP, TXN2, CSNK2B, MIF4GD, COX4I1, STX8, CETN2, MRPL18, UBE2L6, PCGF1, ELP6,
DNAJC19, MGST2, ACY1, IFITM3, APOBEC3C, SERF1A, UQCRH, MZT2A, DYNLT2B, RPL36, POLR2L, MRPL51, TMEM216, NICOL1, EXOSC7, LAMTOR4, TIMM9, RP11-572P18.1, BLCAP, CIDECP1, IFT22, TSTD1, NABP2, HIKESHI, NDUFA11

Transcription factor: CAMTA1 (calmodulin binding transcription activator 1)
